PC(15:0/18:4(6Z,9Z,12Z,15Z))
Homo sapiens, Harmonizome dataset HMDB Metabolites of Enzymes

Link: http://www.hmdb.ca/metabolites/HMDB07943
Set type: metabolite
Association: protein-metabolite associations by manual literature curation
Measurement: association by literature curation

Genes (77):
PLA2G5, ATP11C, ATP10B, ARFGAP1, ATP8B3, PLA2G2A, ATP8B1, PLD3, LPCAT1, PLA2G4B, CLC, PLD4, PLA2G2F, PLSCR1, PTDSS1, PEBP4, ATP8A2, LPCAT2, PLCD3, PITPNM1, PLA2G4D, PLA2G4A, ATP10D, PLA2G12B, ATP11B,
ABCB4, ATP8B4, PITPNM2, LYPLA2, SGMS1, CEPT1, ATP9A, CHKA, PITPNA, LYPLA1, SGMS2, PLSCR3, PNPLA6, CHPT1, PEBP1, PITPNM3, PLA2G4F, PLA2G12A, PLA2G10, BDH1, PLTP, PLA2G2C, PCYT1A, PLA2G6, PLA2G4E,
ATP8B2, PLA2G1B, PLD2, PCYT1B, ATP11A, PLA2G3, PLSCR5, PEMT, PITPNB, LPCAT3, PLA2G15, SCGB1A1, ATP10A, PLD1, PLA2G2D, LCAT, ATP8A1, PCTP, PLSCR4, LRAT, PLSCR2, MOGAT2, PLA2G4C, PLA2G2E, APOA5,
PLB1, PLD6
